Facial tics
Homo sapiens, Human Phenotype Ontology gene annotations

Sudden, repetitive, nonrhythmic motor movements (spasms), involving the eyes and muscles of the face.

Identifier: HP:0011468
Synonyms: Cramping of facial muscles; Facial spasms; Jerking of facial muscles; Mimic spasms; Spasms of facial muscles; Twitching of facial muscles
Parent terms: is a Disturbance of facial expression

Genes with this phenotype in their diseases (15):
- GABRG2 (gamma-aminobutyric acid type A receptor subunit gamma2): Dravet syndrome (ORPHA:33069, frequent)
- PRRT2 (proline rich transmembrane protein 2): Familial or sporadic hemiplegic migraine (ORPHA:569, frequent)
- PLA2G6 (phospholipase A2 group VI): autosomal recessive Parkinson disease 14 (OMIM:612953, 1/3)
- SCN1A (sodium voltage-gated channel alpha subunit 1): Dravet syndrome (ORPHA:33069, frequent); Familial or sporadic hemiplegic migraine (ORPHA:569, frequent)
- SCN1B (sodium voltage-gated channel beta subunit 1): Dravet syndrome (ORPHA:33069, frequent)
- GABRA1 (gamma-aminobutyric acid type A receptor subunit alpha1): Dravet syndrome (ORPHA:33069, frequent)
- CACNA1A (calcium voltage-gated channel subunit alpha1 A): Familial or sporadic hemiplegic migraine (ORPHA:569, frequent)
- KCNQ3 (potassium voltage-gated channel subfamily Q member 3): Self-limited neonatal epilepsy (ORPHA:1949, occasional)
- PNPT1 (polyribonucleotide nucleotidyltransferase 1): spinocerebellar ataxia type 25 (OMIM:608703, 1/11); Spinocerebellar ataxia type 25 (ORPHA:101111, frequent)
- TTR (transthyretin): amyloidosis, hereditary systemic 1 (OMIM:105210, 1/4)
- KCNQ2 (potassium voltage-gated channel subfamily Q member 2): Self-limited neonatal epilepsy (ORPHA:1949, occasional)
- SCN9A (sodium voltage-gated channel alpha subunit 9): Dravet syndrome (ORPHA:33069, frequent)
- PCDH19 (protocadherin 19): Dravet syndrome (ORPHA:33069, frequent)
- ATP1A2 (ATPase Na+/K+ transporting subunit alpha 2): Familial or sporadic hemiplegic migraine (ORPHA:569, frequent)
- SCN2A (sodium voltage-gated channel alpha subunit 2): Dravet syndrome (ORPHA:33069, frequent)
